Post-traumatic epilepsy
Homo sapiens, Enrichr library Rare Diseases GeneRIF Gene Lists

Set type: genes associated with a disease
Resource: https://www.ncbi.nlm.nih.gov/gene/about-generif

Genes (22):
CD44, S100A4, UBC, SLC29A1, NFE2L2, SCN1A, UBA1, MAPT, SLC1A1, MTHFR, ADORA1, NT5E, DRD2, SCN8A, GAD1, ADK, TPH2, CFLAR, COMT, IL1B, APOE, CACNA1A
